Organism: Homo sapiens
Source: Alliance of Genome Resources disease annotations
Evidence codes: IAGP association of genotype and phenotype; IDA direct assay; IEA electronic annotation; IEP expression pattern; IMP mutant phenotype

Associated genes (136):
- IFNG (interferon gamma): implicated via orthology, IEA based on Ifng (Rno)
- FLT3LG (fms related receptor tyrosine kinase 3 ligand): implicated, IMP PMID:15564139
- CCN1 (cellular communication network factor 1): implicated, IMP PMID:15026334
- CDK4 (cyclin dependent kinase 4): marker, IEP PMID:23761023
- YEATS4 (YEATS domain containing 4): marker via orthology, IEA based on Yeats4 (Rno)
- RAF1 (Raf-1 proto-oncogene, serine/threonine kinase): implicated via orthology, IEA based on Raf (Dme)
- F2 (coagulation factor II, thrombin): implicated via orthology, IEA based on F2 (Rno)
- MKI67 (marker of proliferation Ki-67): implicated via orthology, IEA based on Mki67 (Rno)
- IGF1R (insulin like growth factor 1 receptor): implicated via orthology, IEA based on InR (Dme) | implicated, IAGP PMID:18562769
- POLE (DNA polymerase epsilon, catalytic subunit): implicated via orthology, IEA based on POL2 (Sce)
- KDR (kinase insert domain receptor): marker, IEP PMID:10506722
- WDR11 (WD repeat domain 11): implicated via orthology, IEA based on Y110A7A.9 (Cel)
- PDGFB (platelet derived growth factor subunit B): implicated, IMP PMID:26945107; IMP PMID:21677873 | marker, IEP PMID:27448842
- IGF1 (insulin like growth factor 1): marker, IEP PMID:21788435
- ASPM (assembly factor for spindle microtubules): marker, IEP PMID:20142996
- ST6GAL1 (ST6 beta-galactoside alpha-2,6-sialyltransferase 1): implicated via orthology, IEA based on St6gal1 (Rno)
- FGFR4 (fibroblast growth factor receptor 4): implicated via orthology, IEA based on htl (Dme)
- GSTP1 (glutathione S-transferase pi 1): implicated, IAGP PMID:15006924
- SPHK1 (sphingosine kinase 1): marker via orthology, IEA based on Sphk1 (Rno)
- TP53 (tumor protein p53): implicated, IMP PMID:17599090; IAGP
- PRKCZ (protein kinase C zeta): implicated via orthology, IEA based on aPKC (Dme)
- NF1 (neurofibromin 1): implicated, IAGP PMID:26190195
- CAV2 (caveolin 2): marker via orthology, IEA based on Cav2 (Rno)
- GSTM1 (glutathione S-transferase mu 1): implicated, IAGP PMID:10965818
- PDAP1 (PDGFA associated protein 1): marker, IEP PMID:27448842
- MMP2 (matrix metallopeptidase 2): marker via orthology, IEA based on Mmp2 (Rno)
- NADSYN1 (NAD synthetase 1): implicated, IAGP PMID:22740028
- INSRR (insulin receptor related receptor): implicated via orthology, IEA based on InR (Dme)
- CHAF1A (chromatin assembly factor 1 subunit A): implicated, IAGP PMID:18048407
- SIRT2 (sirtuin 2): implicated via orthology, IEA based on Sirt2 (Rno)
- BIRC5 (baculoviral IAP repeat containing 5): marker via orthology, IEA based on Birc5 (Rno)
- LTA (lymphotoxin alpha): implicated, IDA PMID:1883913
- KRAS (KRas proto-oncogene, GTPase): implicated via orthology, IEA based on Ras85D (Dme) | marker, IEP PMID:22207524
- CSF1 (colony stimulating factor 1): implicated via orthology, IEA based on Csf1 (Rno)
- CHAF1B (chromatin assembly factor 1 subunit B): marker, IEP PMID:24039914
- IGF2 (insulin like growth factor 2): marker, IEP PMID:18478565
- CXCR3 (C-X-C motif chemokine receptor 3): implicated via orthology, IEA based on Cxcr3 (Rno)
- HGF (hepatocyte growth factor): marker, IEP PMID:12115353
- CAMKK2 (calcium/calmodulin dependent protein kinase kinase 2): marker, IEP PMID:27012733
- SOX6 (SRY-box transcription factor 6): implicated, IDA PMID:15696967
- NDRG4 (NDRG family member 4): marker, IEP PMID:22399192
- TES (testin LIM domain protein): implicated, IDA PMID:27899997
- HDAC3 (histone deacetylase 3): marker, IEP PMID:23685192
- PIK3R3 (phosphoinositide-3-kinase regulatory subunit 3): marker, IEP PMID:28260020
- HMGB1 (high mobility group box 1): implicated via orthology, IEA based on Hmgb1 (Rno)
- BDKRB2 (bradykinin receptor B2): marker via orthology, IEA based on Bdkrb2 (Rno)
- TNC (tenascin C): marker via orthology, IEA based on Tnc (Rno)
- ERCC1 (ERCC excision repair 1, endonuclease non-catalytic subunit): implicated, IAGP PMID:25867436
- SLC7A5 (solute carrier family 7 member 5): implicated via orthology, IEA based on Slc7a5 (Rno)
- ERBB3 (erb-b2 receptor tyrosine kinase 3): implicated via orthology, IEA based on Egfr (Dme)
- KDM5B (lysine demethylase 5B): implicated, IMP PMID:25450384 | marker, IEP PMID:25450384
- MET (MET proto-oncogene, receptor tyrosine kinase): marker via orthology, IEA based on Met (Rno)
- CD80 (CD80 molecule): implicated via orthology, IEA based on Cd80 (Rno)
- ERCC2 (ERCC excision repair 2, TFIIH core complex helicase subunit): implicated, IAGP PMID:11319176
- FGFR3 (fibroblast growth factor receptor 3): implicated via orthology, IEA based on htl (Dme)
- IL10 (interleukin 10): implicated, IAGP PMID:20406895
- EPO (erythropoietin): implicated, IMP PMID:21749867
- IDH1 (isocitrate dehydrogenase (NADP(+)) 1): implicated, IAGP | implicated via orthology, IEA based on IDP1 (Sce), IDP2 (Sce)
- SERPINE1 (serpin family E member 1): marker, IEP PMID:14977830
- BRAF (B-Raf proto-oncogene, serine/threonine kinase): implicated via orthology, IEA based on Raf (Dme)
- CYP2E1 (cytochrome P450 family 2 subfamily E member 1): implicated, IAGP PMID:12540498
- PRKCI (protein kinase C iota): implicated via orthology, IEA based on aPKC (Dme)
- AREG (amphiregulin): implicated via orthology, IEA based on Areg (Rno)
- ABCB1 (ATP binding cassette subfamily B member 1): implicated via orthology, IEA based on Abcb1b (Rno)
- DCX (doublecortin): marker, IEP PMID:21477071
- GJA1 (gap junction protein alpha 1): implicated via orthology, IEA based on Gja1 (Rno)
- CAMK2A (calcium/calmodulin dependent protein kinase II alpha): marker, IEP PMID:29393370
- AKT2 (AKT serine/threonine kinase 2): marker, IEP PMID:19330838 | implicated via orthology, IEA based on Akt2 (Rno)
- WDR62 (WD repeat domain 62): implicated via orthology, IEA based on Wdr62 (Dme)
- GSTM3 (glutathione S-transferase mu 3): implicated, IAGP PMID:16598069
- IDH2 (isocitrate dehydrogenase (NADP(+)) 2): implicated via orthology, IEA based on IDP2 (Sce)
- SETDB1 (SET domain bifurcated histone lysine methyltransferase 1): marker, IEP PMID:23943221
- TNF (tumor necrosis factor): implicated, IMP PMID:11810046
- ERBB2 (erb-b2 receptor tyrosine kinase 2): implicated, IAGP | implicated via orthology, IEA based on Egfr (Dme)
- ANGPT2 (angiopoietin 2): marker via orthology, IEA based on Angpt2 (Rno)
- MTOR (mechanistic target of rapamycin kinase): marker, IEP PMID:20878445
- PDGFA (platelet derived growth factor subunit A): implicated, IMP PMID:21490965
- PLAU (plasminogen activator, urokinase): marker, IEP PMID:7604873
- HSPA5 (heat shock protein family A (Hsp70) member 5): marker, IEP PMID:21112319
- IL2 (interleukin 2): implicated, IDA PMID:12864971
- BARHL1 (BarH like homeobox 1): marker, IEP PMID:28956815
- NOS3 (nitric oxide synthase 3): marker, IEP PMID:14672505
- EFEMP1 (EGF-like fibulin extracellular matrix protein 1): marker, IEP PMID:19887559
- MAP2K1 (mitogen-activated protein kinase kinase 1): implicated, IMP PMID:21057530
- INSR (insulin receptor): implicated via orthology, IEA based on InR (Dme)
- DLK1 (delta like non-canonical Notch ligand 1): marker, IEP PMID:16288219
- DDR1 (discoidin domain receptor tyrosine kinase 1): marker, IEP PMID:16652150
- PIK3CD (phosphatidylinositol-4,5-bisphosphate 3-kinase catalytic subunit delta): implicated via orthology, IEA based on Pi3K92E (Dme)
- IL7 (interleukin 7): implicated via orthology, IEA based on Il7 (Rno)
- IGFBP3 (insulin like growth factor binding protein 3): marker, IEP PMID:21788435
- MIR215 (microRNA 215): marker, IEP PMID:28573541
- TET2 (tet methylcytosine dioxygenase 2): implicated via orthology, IEA based on Tet2 (Mmu)
- ATRX (ATRX chromatin remodeler): implicated, IAGP PMID:23104868
- HRAS (HRas proto-oncogene, GTPase): implicated via orthology, IEA based on Hras (Mmu), Ras85D (Dme)
- BAD (BCL2 associated agonist of cell death): marker via orthology, IEA based on Bad (Rno)
- HELLS (helicase, lymphoid specific): marker, IEP PMID:28042322
- ARAF (A-Raf proto-oncogene, serine/threonine kinase): marker, IEP PMID:27852048 | implicated via orthology, IEA based on Raf (Dme)
- CTSB (cathepsin B): implicated via orthology, IEA based on Ctsb (Rno)
- EGF (epidermal growth factor): implicated, IAGP PMID:17473192; IAGP PMID:22106858
- ERBB4 (erb-b2 receptor tyrosine kinase 4): implicated via orthology, IEA based on Egfr (Dme)
- E2F1 (E2F transcription factor 1): marker, IEP PMID:28042322
- PIK3CB (phosphatidylinositol-4,5-bisphosphate 3-kinase catalytic subunit beta): implicated via orthology, IEA based on Pi3K92E (Dme)
- NRAS (NRAS proto-oncogene, GTPase): implicated via orthology, IEA based on Ras85D (Dme)
- BRCA2 (BRCA2 DNA repair associated): implicated, IAGP
- CDK6 (cyclin dependent kinase 6): implicated, IAGP PMID:9102208 | marker, IEP PMID:22736304
- SPP1 (secreted phosphoprotein 1): implicated via orthology, IEA based on Spp1 (Rno)
- PTEN (phosphatase and tensin homolog): implicated via orthology, IEA based on Pten (Dme) | implicated, IAGP; IAGP PMID:9090379
- XRCC1 (X-ray repair cross complementing 1): implicated, IAGP PMID:23534771
- CDKN1A (cyclin dependent kinase inhibitor 1A): marker, IEP PMID:18791688 | implicated, IDA PMID:20844987; IMP PMID:9144534
- EGFR (epidermal growth factor receptor): implicated via orthology, IEA based on Egfr (Dme), Egfr (Rno) | marker, IEP PMID:7606735
- E2F3 (E2F transcription factor 3): marker, IEP PMID:28337965
- CDKN2A (cyclin dependent kinase inhibitor 2A): implicated, IAGP PMID:11314047
- CAV1 (caveolin 1): marker via orthology, IEA based on Cav1 (Rno)
- SLC6A3 (solute carrier family 6 member 3): marker via orthology, IEA based on Slc6a3 (Rno)
- ENTPD2 (ectonucleoside triphosphate diphosphohydrolase 2): implicated, IDA PMID:19558578
- CNTN2 (contactin 2): marker, IEP PMID:11280781
- RNF43 (ring finger protein 43): marker, IEP PMID:25755738
- BCAN (brevican): marker, IEP PMID:16061654; IEP PMID:23253190 | implicated via orthology, IEA based on Bcan (Rno) | marker via orthology, IEA based on Bcan (Rno)
- LGALS3 (galectin 3): marker via orthology, IEA based on Lgals3 (Rno)
- SH3GL1 (SH3 domain containing GRB2 like 1, endophilin A2): implicated via orthology, IEA based on Sh3gl1 (Rno) | implicated, IDA PMID:23050879 | marker, IEP PMID:23050879
- FGFR2 (fibroblast growth factor receptor 2): implicated via orthology, IEA based on htl (Dme)
- EPOR (erythropoietin receptor): implicated via orthology, IEA based on Epor (Rno) | implicated, IMP PMID:21749867
- PRKCA (protein kinase C alpha): implicated, IAGP PMID:26671581
- MAPKBP1 (mitogen-activated protein kinase binding protein 1): implicated via orthology, IEA based on Wdr62 (Dme)
- SHC3 (SHC adaptor protein 3): implicated, IAGP PMID:19748727
- ERCC5 (ERCC excision repair 5, endonuclease): implicated, IAGP PMID:23534771
- ATG7 (autophagy related 7): implicated via orthology, IEA based on Atg7 (Rno)
- LIG4 (DNA ligase 4): implicated, IAGP PMID:23663450
- CCND1 (cyclin D1): implicated, IAGP PMID:22304571 | marker, IEP PMID:21844184
- PCMT1 (protein-L-isoaspartate (D-aspartate) O-methyltransferase): marker via orthology, IEA based on Pcmt1 (Rno)
- CCDC26 (CCDC26 long non-coding RNA): implicated, IAGP
- BRD7 (bromodomain containing 7): marker, IEP PMID:24404152
- SLC44A1 (solute carrier family 44 member 1): implicated, IAGP PMID:26671581
- FGFR1 (fibroblast growth factor receptor 1): implicated via orthology, IEA based on htl (Dme)
- DCN (decorin): implicated, IMP PMID:15475879
- XRCC3 (X-ray repair cross complementing 3): implicated, IAGP PMID:23534771

Further genes annotated to more specific terms (145):
HEATR1, EZH2, MIR542, MMP1, TUBB2B, RPL35A, L1CAM, NSD1, KIF1B, LLGL1, VGLL3, IL16, ARID1B, RB1, PDGFRB, LIN28B, TUBB3, SMO, ALOX5AP, RTEL1, LRRC32, MYCN, SNRPE, MIR518B, PTPRB,
TPT1-AS1, CPE, EEF2, TUBB6, TUBB4A, MRE11, STAT3, FUBP1, SERPINF1, USP27X, KDM4C, ANXA1, CBX6, SNCG, MMP9, NODAL, MAP1LC3A, MTR, MIR31, PTGS1, TUBB8B, PGF, KDM1B, KDM4B, MMP7,
AGAP2-AS1, NTRK1, TUBB2A, CPEB1, NCAM1, FOXA1, IFNB1, LLGL2, BAG3, MAPK1, PDPN, ENPP1, FABP7, LZTR1, GSTT1, CAMK2G, NFKBIA, MAP2K2, CD55, H3-5, SCNN1A, DOK2, MAP2K3, RPL5, NEDD8,
FXN, GAS7, LINC01198, HIF1A, KCNC2, AKT3, GAPDH, CBX8, GPR161, TUBB, BECN1, FADD, PIK3R1, STAT5A, BAX, FAS, PECAM1, CTSH, PTCH2, ADAM3A, NKAIN2, VEGFA, ACTR3, FASLG, MGMT,
SERPING1, PTN, PTCH1, CASP3, SUFU, MIR155HG, USP22, DDX3X, PTGES3, CTNNB1, DMBT1, PDGFRA, H3-3B, TUBB8, ALK, PHOX2B, MIR21, BST2, TUBB4B, VGLL2, MTFP1, ADGRB1, MDM2, ARID1A, LTK,
APC, H3-3A, DDX3Y, ELP1, AKT1, MIR663A, ADGRL4, MIR139, PTGS2, USP51, LBP, BCL2, TUBB1, PRAME, TSC2, NME1, ARRB2, CHI3L1, CADM2, CBX7

Disease: high grade glioma
A cell type cancer that has material basis in glial cells and is located in brain or located in spine.
Identifier: DOID:3070
Synonyms: glial cell tumor; glial cell tumors; glioma; gliomas; malignant glioma; malignant gliomas
Parent terms: is a cell type cancer; is a spinal disease; is a brain cancer; is a bone cancer
Child terms with annotated genes: brain glioma (25); diffuse midline glioma, H3 K27-altered (5); dysembryoplastic neuroepithelial tumor (1); malignant astrocytoma (167); oligodendroglioma (4); brain stem glioma (1); mixed glioma (1)
